Organism: Homo sapiens
Source: miEAA, NPInter mature

microRNAs (2):
- hsa-miR-375-3p
- hsa-miR-758-3p

microRNA set: NONHSAG043713
